GO term: fatty acid beta-oxidation
Species: Aspergillus nidulans FGSC A4
Database: Gene Ontology annotations
Description: A fatty acid oxidation process that results in the complete oxidation of a long-chain fatty acid. Fatty acid beta-oxidation begins with the addition of coenzyme A to a fatty acid, and occurs by successive cycles of reactions during each of which the fatty acid is shortened by a two-carbon fragment removed as acetyl coenzyme A; the cycle continues until only two or three carbons remain (as acetyl-CoA or propionyl-CoA respectively).
Identifier: GO:0006635
Parent terms: is a fatty acid catabolic process; is a fatty acid oxidation
Child terms with annotated genes: fatty acid beta-oxidation using acyl-CoA dehydrogenase (17); fatty acid beta-oxidation using acyl-CoA oxidase (3)
Aspect: biological process
Evidence codes: IBA biological aspect of ancestor; IEA electronic annotation; IMP mutant phenotype

Genes annotated directly (6):
- ANIA_08280 (medium-chain fatty acid-CoA ligase faaB): involved in, IEA
- pxa1 (putative peroxisomal ABC transporter (PXA1)): involved in, IBA; IEA
- ANIA_06765 (acyl-CoA oxidase aoxB): involved in, IEA
- mfp (bifunctional hydroxyacyl-CoA dehydrogenase/enoyl-CoA hydratase FOX2): involved in, IBA; IEA
- ANIA_02529 (enoyl-CoA hydratase/isomerase family protein): involved in, IBA; IEA
- ANIA_06752 (acyl-CoA oxidase aoxA): involved in, IEA | acts upstream of or within, IMP PMID:20043225

Genes annotated directly: involved in, IBA (21):
- ANIA_02577 (putative peroxisomal dehydratase)
- ANIA_09041 (uncharacterized protein)
- ANIA_00370 (enoyl-CoA hydratase/isomerase family protein)
- ANIA_01014 (ATP-binding cassette long-chain fatty acid transporter PXA2)
- ANIA_09128 (enoyl-CoA hydratase/isomerase family protein)
- ANIA_01548 (oxidoreductase, short chain dehydrogenase/reductase family)
- ANIA_10764 (chromatin-binding transcription regulator ADA2)
- ANIA_01078 (enoyl-CoA hydratase/isomerase family protein)
- swtcG
- ANIA_05878 (putative peroxisomal 3-ketoacyl-coA thiolase (Kat1))
- ANIA_05646 (3-ketoacyl-coA thiolase peroxisomal A precursor)
- ANIA_02716 (enoyl-CoA hydratase/isomerase family protein)
- sidH (protein sidH)
- ANIA_05852 (enoyl-CoA hydratase/isomerase family protein)
- ANIA_04009 (thiolase family protein)
- kat1 (putative 3-ketoacyl-CoA ketothiolase (Kat1))
- ANIA_10841 (dodecenoyl-CoA isomerase)
- ANIA_02896 (putative mitochondrial methylglutaconyl-CoA hydratase (Auh))
- ANIA_06767 (enoyl-CoA hydratase/isomerase family protein)
- ANIA_05698 (thiolase family protein)
- echA (enoyl-CoA hydratase echA)

Further genes annotated to more specific terms (16):
ANIA_00824 ANIA_01699 ANIA_02264 ANIA_02762 ANIA_03880 ANIA_05270 ANIA_05287 ANIA_06394 ANIA_06699 ANIA_06761 ANIA_07320 ANIA_09162 ANIA_10278 ANIA_10512 ANIA_10834 apdG
